Organism: Macaca mulatta
Source: Gene Ontology annotations
Aspect: molecular function
Evidence codes: IEA electronic annotation

Genes annotated directly (1):
- IP6K3: enables, IEA

GO term: inositol hexakisphosphate 6-kinase activity
Catalysis of the reaction: ATP + 1D-myo-inositol hexakisphosphate = ADP + 6-diphospho-1D-myo-inositol (1,2,3,4,5)pentakisphosphate.
Identifier: GO:0000831
Parent terms: is a inositol hexakisphosphate kinase activity
